Burn-McKeown syndrome
Homo sapiens, Rat Genome Database disease ontology annotations

A syndrome that is characterized by bilateral choanal atresia, cranio-facial dysmorphism, hearing loss, heart abnormalities, and short stature.

Identifier: DOID:0080695
Synonyms: bilateral choanal atresia, cardiac defects, deafness, and dysmorphic appearance; BMKS; choanal atresia - deafness - cardiac defects - dysmorphism syndrome; CHOANAL ATRESIA-HEARING LOSS-CARDIAC DEFECTS-CRANIOFACIAL DYSMORPHISM SYNDROME; TXNL4A-RELATED CONDITION
Parent terms: is a syndrome; is a Oculootofacial Dysplasia; is a Facies; is a Deafness; is a choanal atresia
Evidence codes: EXP inferred from experiment; IAGP association of genotype and phenotype

Genes annotated directly (1):
- TXNL4A (thioredoxin like 4A): EXP from CTD; IAGP from ClinVar; IAGP from OMIM; 4 more
